Gene list: hsa-miR-4473
Species: Homo sapiens
Database: Harmonizome dataset TargetScan Predicted Nonconserved microRNA Targets
Link: http://www.targetscan.org/cgi-bin/targetscan/vert_70/targetscan.cgi?mirg=hsa-miR-4473
Set type: microRNA
Association: target gene-microRNA associations predicted using nonconserved miRNA seed sequences
Measurement: association by computational motif search

Genes (181):
CNOT11, ARHGAP11B, MTFR1, ADAM9, RDH5, RFK, SPEF2, TMSB4Y, LIX1L, LDOC1, IKBIP, OTULINL, EIF2AK1, FAM204A, NUP133, AK9, ARL17B, KASH5, NAP1L1, COG6, POMP, RANBP2, C5orf22, POTEA, CERS3,
CCDC91, ZFYVE16, CEACAM6, GLUL, ARL17A, SMDT1, CDC14A, ERAP1, USP3, AHRR, PACRGL, SYCP2, FUT1, FMO3, YDJC, SLC26A4, GLRB, HLA-DPA1, TXK, LPL, SLC25A40, IVNS1ABP, FNIP2, QRSL1, TCAIM,
GRHL3, ZBTB37, ARSF, SPTLC1, C9orf78, PRR32, SSR3, KCNK1, MARF1, PAK5, PRH2, APOBEC3H, SMN1, DRC10, ZCCHC14, PLPBP, ERMN, ENTR1, PAIP1, ZNF695, SYT9, SMN2, AQP9, SYNE1, PLEKHA8,
KRTAP5-9, CAVIN4, BRAP, PTGFR, PRKAR2A, CDCA4, SH2D1A, PLEKHS1, DERA, DDI1, ZXDA, CDK3, MSTO1, FGF13, GINS3, STRIP2, BKGD, NLRP1, SLBP, RAB4A, LRBA, SLC30A7, CDC50A, BBX, AADACL4,
MPP3, SLC13A1, ZNF385C, LRP5L, KCTD10, HTR1F, KCNJ11, SMAD9, C8orf44, ADCY10, RCAN2, GOLGA6L6, PRRX1, LRRC8B, SPATA6L, GOLGA6L1, TMOD2, MUC7, MTUS2, FAM221B, MYO1A, NXT2, TMEM263, NRP1, PREB,
PPP2R5D, LYRM1, TMEM14A, USP6NL, SYT14, PSMF1, LIN54, NSUN7, KRT20, CYP2U1, ZNF630, STXBP5, MALT1, ZNF711, RNASE11, MRPL22, PDE4DIP, PRKRA, TMX1, SON, KMO, SASH3, BOLL, RALGPS1, GIPC2,
F13A1, MYO1H, TTC8, SLC24A2, MKLN1, CNTN3, MYNN, VNN1, EPPIN-WFDC6, RHOBTB1, LRAT, CENPF, DCAF1, SLC7A1, POTEM, AEN, MYOCD, PRKAA1, USH2A, LTBP2, AFAP1L2, PACC1, TNFRSF19, TUBB1, MRO,
POT1, IFT38, RCBTB2, WDR36, AMIGO2, PMPCB
